syndromic X-linked intellectual disability Shashi type
Rattus norvegicus, Rat Genome Database disease ontology annotations

A syndromic X-linked intellectual disability characterized by moderate intellectual deficit, obesity, macroorchidism and a characteristic facies that has material basis in mutation in the RBMX gene on chromosome Xq26.

Identifier: DOID:0060826
Synonyms: MRXS11; MRXSSH; orofaciodigital syndrome, Shashi type; Shashi type of X-linked syndromic intellectual developmental disorder; Shashi X-linked mental retardation syndrome; SMRXS
Parent terms: is a syndromic X-linked intellectual disability
Evidence codes: ISO sequence orthology

Genes annotated directly (2):
- Ctcf (CCCTC-binding factor): ISO from ClinVar PMID:25741868
- Rbmx (RNA binding motif protein, X-linked): ISO from CTD; ISO from OMIM; ISO from ClinVar PMID:22832223
